GO term: attachment of mitotic spindle microtubules to kinetochore
Species: Gallus gallus
Database: Gene Ontology annotations
Description: The cellular process in which spindle microtubules become physically associated with the proteins making up the kinetochore complex in mitosis.
Identifier: GO:0051315
Synonyms: attachment of spindle microtubules to kinetochore involved in mitosis; attachment of spindle microtubules to kinetochore involved in mitotic sister chromatid segregation; attachment of spindle microtubules to mitotic chromosome
Parent terms: is a attachment of spindle microtubules to kinetochore; is a mitotic cell cycle process; part of mitotic metaphase chromosome alignment
Child terms with annotated genes: lateral attachment of mitotic spindle microtubules to kinetochore (1)
Aspect: biological process
Evidence codes: IBA biological aspect of ancestor; IEA electronic annotation; ISS sequence or structural similarity

Genes annotated directly (5):
- CENPC (centromere protein C): involved in, IBA
- MAPRE1 (microtubule associated protein RP/EB family member 1): involved in, ISS; IEA
- MIS12 (MIS12, kinetochore complex component): involved in, IEA; ISS
- NDC80 (NDC80, kinetochore complex component): involved in, IEA; ISS; IBA
- NUF2 (NUF2, NDC80 kinetochore complex component): involved in, IBA

Genes annotated directly: involved in, IEA (5):
- CDT1 (chromatin licensing and DNA replication factor 1)
- CENPE (centromere protein E)
- CHAMP1 (chromosome alignment maintaining phosphoprotein 1)
- SEH1L (SEH1 like nucleoporin)
- SKA3 (spindle and kinetochore associated complex subunit 3)
